Organism: Danio rerio
Source: Gene Ontology annotations
Aspect: molecular function
Evidence codes: IBA biological aspect of ancestor; IDA direct assay; IEA electronic annotation; ISS sequence or structural similarity

Genes annotated directly (12):
- rad54l (RAD54 like): enables, ISS
- abcb10 (ATP binding cassette subfamily B member 10): enables, IDA PMID:33253225; IEA
- chd8 (chromodomain helicase DNA binding protein 8): enables, IBA; IEA
- actb2 (actin, beta 2): enables, ISS
- vcp (valosin containing protein): enables, IEA; ISS; IBA
- fignl2 (fidgetin like 2): enables, IEA; ISS; IBA
- ruvbl2 (RuvB-like AAA ATPase 2): enables, IDA PMID:12464178; IEA
- vwa8 (von Willebrand factor A domain containing 8): enables, IEA; ISS
- get3 (guided entry of tail-anchored proteins factor 3, ATPase): enables, IEA; ISS; IBA
- bcs1l (BCS1 ubiquinol-cytochrome c reductase complex chaperone): enables, IEA; ISS
- cftr (CF transmembrane conductance regulator): enables, IDA PMID:27912062; IEA; ISS
- rnf213a (ring finger protein 213a): enables, IEA; ISS

Genes annotated directly: enables, IEA (136):
- abcf3 (ATP binding cassette subfamily F member 3)
- atp11b (ATPase phospholipid transporting 11B)
- abcc3 (ATP-binding cassette, sub-family C (CFTR/MRP), member 3)
- abcg2d (ATP binding cassette subfamily G member 2 (JR blood group))
- cct8 (chaperonin containing TCP1, subunit 8 (theta))
- atad5a (ATPase family AAA domain containing 5a)
- nav3 (neuron navigator 3)
- chtf18 (CTF18, chromosome transmission fidelity factor 18 homolog (S. cerevisiae))
- zgc:153738 (zgc:153738)
- atp2b1a (ATPase plasma membrane Ca2+ transporting 1a)
- btaf1 (B-TFIID TATA-box binding protein associated factor 1)
- abcc10 (ATP binding cassette subfamily C member 10)
- atp7b (ATPase copper transporting beta)
- abca1b (ATP binding cassette subfamily A member 1b)
- rad50 (RAD50 homolog, double strand break repair protein)
- atp8b2 (ATPase phospholipid transporting 8B2)
- abcf2b (ATP binding cassette subfamily F member 2b)
- abcb9 (ATP binding cassette subfamily B member 9)
- abcb8 (ATP binding cassette subfamily B member 8)
- atp2a3 (ATPase sarcoplasmic/endoplasmic reticulum Ca2+ transporting 3)
- atp2b3a (ATPase plasma membrane Ca2+ transporting 3a)
- abca3b (ATP binding cassette subfamily A member 3b)
- atp8b1 (ATPase phospholipid transporting 8B1)
- vps4b (vacuolar protein sorting 4 homolog B)
- morc3a (MORC family CW-type zinc finger 3a)
- smc1a (structural maintenance of chromosomes 1A)
- abcg8 (ATP binding cassette subfamily G member 8)
- hsph1 (heat shock protein family H (Hsp110) member 1)
- afg3l1 (AFG3-like AAA ATPase 1)
- tap2a (transporter associated with antigen processing, subunit type a)
- ddx46 (DEAD-box helicase 46)
- abca2 (ATP binding cassette subfamily A member 2)
- abca7 (ATP binding cassette subfamily A member 7)
- drc11 (dynein regulatory complex subunit 11)
- tap2t (transporter associated with antigen processing, subunit type t, teleost specific)
- abcc9 (ATP binding cassette subfamily C member 9)
- rfc2 (replication factor C (activator 1) 2)
- abcb11a (ATP binding cassette subfamily B member 11a)
- ak6 (adenylate kinase 6)
- katnal2 (katanin p60 subunit A like 2)
- abcc1 (ATP binding cassette subfamily C member 1 (ABCC1 blood group))
- atp13a3 (ATPase 13A3)
- abcc12 (ATP binding cassette subfamily C member 12)
- atp11a (ATPase phospholipid transporting 11A)
- atp9b (ATPase phospholipid transporting 9B)
- yme1l1b (YME1-like 1b)
- abch1 (ATP-binding cassette, sub-family H, member 1)
- orc1 (origin recognition complex, subunit 1)
- ddx51 (DEAD-box helicase 51)
- atp2a2b (ATPase sarcoplasmic/endoplasmic reticulum Ca2+ transporting 2b)
- pif1 (PIF1 5'-to-3' DNA helicase homolog (S. cerevisiae))
- abcc6a (ATP binding cassette subfamily C member 6a)
- atad2 (ATPase family AAA domain containing 2)
- atp8b5a (ATPase phospholipid transporting 8B5a)
- atrxl (ATRX chromatin remodeler, like)
- atp13a1 (ATPase 13A1)
- abcc8 (ATP binding cassette subfamily C member 8)
- atad5b (ATPase family AAA domain containing 5b)
- abcc8b (ATP binding cassette subfamily C member 8b)
- atp2a2a (ATPase sarcoplasmic/endoplasmic reticulum Ca2+ transporting 2a)
- atp8b4 (ATPase phospholipid transporting 8B4)
- mlh3 (mutL homolog 3 (E. coli))
- si:dkey-28b4.8 (si:dkey-28b4.8)
- hspa4l (heat shock protein family A (Hsp70) member 4 like)
- pms1 (PMS1 homolog 1, mismatch repair system component)
- abcb7 (ATP binding cassette subfamily B member 7)
- atad1a (ATPase family AAA domain containing 1a)
- abcd2 (ATP binding cassette subfamily D member 2)
- abcc4 (ATP binding cassette subfamily C member 4 (PEL blood group))
- abca4b (ATP binding cassette subfamily A member 4b)
- smc4 (structural maintenance of chromosomes 4)
- psmc4 (proteasome 26S subunit, ATPase 4)
- psmc3 (proteasome 26S subunit, ATPase 3)
- abca12 (ATP binding cassette subfamily A member 12)
- atp11c (ATPase phospholipid transporting 11C (ATP11C blood group))
- smc1b (structural maintenance of chromosomes 1B)
- pms2 (PMS1 homolog 2, mismatch repair system component)
- smc2 (structural maintenance of chromosomes 2)
- abcg4a (ATP binding cassette subfamily G member 4a)
- rtel1 (regulator of telomere elongation helicase 1)
- atp1a3a (ATPase Na+/K+ transporting subunit alpha 3a)
- tap1 (transporter 1, ATP-binding cassette, sub-family B (MDR/TAP))
- tor3a (torsin family 3, member A)
- mlh1 (mutL homolog 1, colon cancer, nonpolyposis type 2 (E. coli))
- atp8b5b (ATPase phospholipid transporting 8B5b)
- hspa12a.2 (heat shock protein family A (Hsp70) member 12A.2)
- atp2c1 (ATPase secretory pathway Ca2+ transporting 1)
- trip13 (thyroid hormone receptor interactor 13)
- atp10d (ATPase phospholipid transporting 10D)
- atp10b (ATPase phospholipid transporting 10B)
- atp8b3 (ATPase phospholipid transporting 8B3)
- atp2a1l (ATPase sarcoplasmic/endoplasmic reticulum Ca2+ transporting 1, like)
- rad54l2 (RAD54 like 2)
- lonp2 (lon peptidase 2, peroxisomal)
- abca1a (ATP binding cassette subfamily A member 1a)
- abcd1 (ATP binding cassette subfamily D member 1)
- lonp1 (lon peptidase 1, mitochondrial)
- atp9a (ATPase phospholipid transporting 9A)
- afg2a (AAA ATPase AFG2A)
- abcb6a (ATP binding cassette subfamily B member 6 (LAN blood group) a)
- nav2a (neuron navigator 2a)
- spg7 (SPG7 matrix AAA peptidase subunit, paraplegin)
- hyou1 (hypoxia up-regulated 1)
- abcd4 (ATP binding cassette subfamily D member 4)
- shoc1 (shortage in chiasmata 1)
- atp6v1ab (ATPase H+ transporting V1 subunit Ab)
- nav2b (neuron navigator 2b)
- abcc6b.2 (ATP binding cassette subfamily C member 6b, tandem duplicate 2)
- abca5 (ATP binding cassette subfamily A member 5)
- atp8a2 (ATPase phospholipid transporting 8A2)
- atp2b3b (ATPase plasma membrane Ca2+ transporting 3b)
- tor1 (torsin family 1)
- atp2b2 (ATPase plasma membrane Ca2+ transporting 2)
- atp2b1b (ATPase plasma membrane Ca2+ transporting 1b)
- atp8a1 (ATPase phospholipid transporting 8A1)
- wu:fb13g09 (wu:fb13g09)
- si:cabz01083442.1 (si:cabz01083442.1)
- nsfb (N-ethylmaleimide-sensitive factor b)
- abcc13 (ATP binding cassette subfamily C member 13)
- atp10a (ATPase phospholipid transporting 10A)
- abcb6b (ATP binding cassette subfamily B member 6 (LAN blood group) b)
- rfc1 (replication factor C (activator 1) 1)
- abcg2a (ATP-binding cassette, sub-family G (WHITE), member 2a)
- tor1l2 (torsin family 1 like 2)
- abcb11b (ATP binding cassette subfamily B member 11b)
- yme1l1a (YME1-like 1a)
- abcf2a (ATP binding cassette subfamily F member 2a)
- hspa12a.1 (heat shock protein family A (Hsp70) member 12A.1)
- abcg2c (ATP-binding cassette, sub-family G (WHITE), member 2c)
- zgc:152774 (zgc:152774)
- pex6 (peroxisomal biogenesis factor 6)
- supv3l1 (SUV3-like helicase)
- rnf213b (ring finger protein 213b)
- hspa13 (heat shock protein family A (Hsp70) member 13)
- atad1b (ATPase family AAA domain containing 1b)
- atad2b (ATPase family AAA domain containing 2B)

Genes annotated directly: enables, ISS; IEA (14):
ascc3 chd1l ddx11 ddx55 eif4a3 ercc3 helz rhot1a rhot2 ruvbl1 smarcad1a smarcad1b smarcal1 tdrd9

Genes annotated directly: enables, IBA (31):
stard9 kif20ba chd3 kif3cb dhx9 kif16bb chd2 kif5aa chd6 kif20a kif22 kif25 kif2a kif13ba srcap chd4b kif5c kif3b kif3a chd4a chd1 ino80 kif7 kif17 kif13bb
chd7 kif1ab kif23 chd9 kif2c kif21a

Genes annotated directly: enables, IEA; IBA (19):
afg1la, afg1lb, afg2b, clpb, clpxa, clpxb, fign, hsp70.2, hsp90ab1, hspa14, hspa1b, hspa8, hspa8b, katna1, katnal1, mdn1, nsfa, ola1, spast

GO term: ATP hydrolysis activity
Catalysis of the reaction: ATP + H2O = ADP + H+ phosphate. ATP hydrolysis is used in some reactions as an energy source, for example to catalyze a reaction or drive transport against a concentration gradient.
Identifier: GO:0016887
Synonyms: adenosine 5'-triphosphatase activity; adenosine triphosphatase activity; adenosinetriphosphatase activity; ATP hydrolase activity; ATP phosphohydrolase activity
Parent terms: is a ribonucleoside triphosphate phosphatase activity; part of ATP-dependent activity
